Peripheral axonal degeneration
Homo sapiens, DisGeNET, all sources

UMLS: C4025830
Class: Finding

Score 0.1 to 0.3 (9):
DNM2, GJB1, IGHMBP2, SEPTIN9, SETX, GDAP1, APTX, SH3TC2, LRSAM1
